# amino acid import across plasma membrane (GO:0089718)

Organism: Homo sapiens
Source: miEAA, GO Annotations indirect mature

microRNAs (447):
hsa-let-7b-5p, hsa-miR-105-5p, hsa-miR-1205, hsa-miR-122-5p, hsa-miR-1224-3p, hsa-miR-1226-3p, hsa-miR-1226-5p, hsa-miR-1227-5p, hsa-miR-1228-3p, hsa-miR-1228-5p, hsa-miR-1237-5p, hsa-miR-124-3p, hsa-miR-1249-5p, hsa-miR-1251-3p, hsa-miR-1255a, hsa-miR-1255b-5p, hsa-miR-125b-5p, hsa-miR-126-3p, hsa-miR-1260a, hsa-miR-1260b, hsa-miR-1264, hsa-miR-1273h-5p, hsa-miR-1275, hsa-miR-1281, hsa-miR-1285-3p,
hsa-miR-1292-5p, hsa-miR-1295a, hsa-miR-1295b-3p, hsa-miR-1307-3p, hsa-miR-132-5p, hsa-miR-134-5p, hsa-miR-1343-5p, hsa-miR-140-3p, hsa-miR-143-5p, hsa-miR-149-3p, hsa-miR-151a-3p, hsa-miR-1539, hsa-miR-155-5p, hsa-miR-1587, hsa-miR-15a-3p, hsa-miR-15a-5p, hsa-miR-15b-5p, hsa-miR-16-5p, hsa-miR-17-5p, hsa-miR-181a-2-3p, hsa-miR-181a-5p, hsa-miR-181b-5p, hsa-miR-181c-5p, hsa-miR-181d-3p, hsa-miR-181d-5p,
hsa-miR-184, hsa-miR-185-3p, hsa-miR-185-5p, hsa-miR-186-5p, hsa-miR-18a-5p, hsa-miR-1908-5p, hsa-miR-191-5p, hsa-miR-193a-3p, hsa-miR-193b-3p, hsa-miR-193b-5p, hsa-miR-194-3p, hsa-miR-195-5p, hsa-miR-203b-3p, hsa-miR-205-3p, hsa-miR-2116-3p, hsa-miR-212-5p, hsa-miR-214-3p, hsa-miR-219a-1-3p, hsa-miR-219b-5p, hsa-miR-22-3p, hsa-miR-223-3p, hsa-miR-23a-3p, hsa-miR-24-1-5p, hsa-miR-24-2-5p, hsa-miR-24-3p,
hsa-miR-2467-3p, hsa-miR-26a-5p, hsa-miR-26b-5p, hsa-miR-27b-5p, hsa-miR-28-5p, hsa-miR-296-3p, hsa-miR-296-5p, hsa-miR-29b-2-5p, hsa-miR-3065-3p, hsa-miR-3074-5p, hsa-miR-30a-5p, hsa-miR-30b-3p, hsa-miR-30b-5p, hsa-miR-30c-5p, hsa-miR-30d-5p, hsa-miR-30e-5p, hsa-miR-3118, hsa-miR-3126-5p, hsa-miR-3133, hsa-miR-3135a, hsa-miR-3136-3p, hsa-miR-3139, hsa-miR-3144-5p, hsa-miR-3147, hsa-miR-3148,
hsa-miR-3150b-3p, hsa-miR-3154, hsa-miR-3155a, hsa-miR-3155b, hsa-miR-3158-5p, hsa-miR-3170, hsa-miR-3173-3p, hsa-miR-3176, hsa-miR-3179, hsa-miR-3180, hsa-miR-3180-3p, hsa-miR-3187-3p, hsa-miR-3187-5p, hsa-miR-3189-3p, hsa-miR-3192-5p, hsa-miR-3194-5p, hsa-miR-3196, hsa-miR-3199, hsa-miR-32-5p, hsa-miR-3202, hsa-miR-326, hsa-miR-328-3p, hsa-miR-329-3p, hsa-miR-330-5p, hsa-miR-335-5p,
hsa-miR-338-3p, hsa-miR-33a-5p, hsa-miR-33b-5p, hsa-miR-3611, hsa-miR-3612, hsa-miR-3616-3p, hsa-miR-3619-5p, hsa-miR-362-3p, hsa-miR-3620-5p, hsa-miR-3661, hsa-miR-3664-3p, hsa-miR-3665, hsa-miR-3668, hsa-miR-3671, hsa-miR-3677-5p, hsa-miR-3678-3p, hsa-miR-3688-3p, hsa-miR-3689a-3p, hsa-miR-3689b-3p, hsa-miR-3689c, hsa-miR-3689d, hsa-miR-375-3p, hsa-miR-381-5p, hsa-miR-383-3p, hsa-miR-3911,
hsa-miR-3916, hsa-miR-3919, hsa-miR-3922-3p, hsa-miR-3929, hsa-miR-3934-3p, hsa-miR-3937, hsa-miR-3941, hsa-miR-3944-5p, hsa-miR-3960, hsa-miR-3978, hsa-miR-421, hsa-miR-423-5p, hsa-miR-4259, hsa-miR-4260, hsa-miR-4264, hsa-miR-4267, hsa-miR-4270, hsa-miR-4271, hsa-miR-4283, hsa-miR-4285, hsa-miR-4300, hsa-miR-4302, hsa-miR-4306, hsa-miR-4428, hsa-miR-4434,
hsa-miR-4435, hsa-miR-4436a, hsa-miR-4441, hsa-miR-4443, hsa-miR-4453, hsa-miR-4467, hsa-miR-4471, hsa-miR-4475, hsa-miR-4476, hsa-miR-4478, hsa-miR-4481, hsa-miR-4488, hsa-miR-4489, hsa-miR-4492, hsa-miR-4498, hsa-miR-4499, hsa-miR-449b-3p, hsa-miR-4510, hsa-miR-4515, hsa-miR-4516, hsa-miR-4525, hsa-miR-4530, hsa-miR-4531, hsa-miR-4537, hsa-miR-4538,
hsa-miR-4644, hsa-miR-4649-5p, hsa-miR-4650-5p, hsa-miR-4655-5p, hsa-miR-4656, hsa-miR-4663, hsa-miR-4665-5p, hsa-miR-4667-5p, hsa-miR-4668-5p, hsa-miR-4675, hsa-miR-4680-5p, hsa-miR-4689, hsa-miR-4690-5p, hsa-miR-4691-3p, hsa-miR-4691-5p, hsa-miR-4694-3p, hsa-miR-4697-3p, hsa-miR-4697-5p, hsa-miR-4700-3p, hsa-miR-4700-5p, hsa-miR-4701-5p, hsa-miR-4704-3p, hsa-miR-4706, hsa-miR-4709-5p, hsa-miR-4711-5p,
hsa-miR-4716-3p, hsa-miR-4717-3p, hsa-miR-4717-5p, hsa-miR-4719, hsa-miR-4722-5p, hsa-miR-4723-5p, hsa-miR-4725-3p, hsa-miR-4728-5p, hsa-miR-4730, hsa-miR-4731-5p, hsa-miR-4733-3p, hsa-miR-4734, hsa-miR-4741, hsa-miR-4745-5p, hsa-miR-4747-5p, hsa-miR-4749-5p, hsa-miR-4755-3p, hsa-miR-4756-3p, hsa-miR-4757-5p, hsa-miR-4778-3p, hsa-miR-4779, hsa-miR-4781-5p, hsa-miR-4784, hsa-miR-4786-3p, hsa-miR-4789-3p,
hsa-miR-4796-3p, hsa-miR-4797-5p, hsa-miR-4802-3p, hsa-miR-484, hsa-miR-485-5p, hsa-miR-492, hsa-miR-493-3p, hsa-miR-5000-3p, hsa-miR-5001-5p, hsa-miR-5008-5p, hsa-miR-500a-5p, hsa-miR-5010-5p, hsa-miR-504-3p, hsa-miR-513b-3p, hsa-miR-514a-5p, hsa-miR-5186, hsa-miR-5187-5p, hsa-miR-5189-5p, hsa-miR-5193, hsa-miR-5195-5p, hsa-miR-5196-5p, hsa-miR-5197-3p, hsa-miR-5197-5p, hsa-miR-532-3p, hsa-miR-541-3p,
hsa-miR-542-3p, hsa-miR-548ag, hsa-miR-548ai, hsa-miR-548as-3p, hsa-miR-548ba, hsa-miR-548c-3p, hsa-miR-548s, hsa-miR-551b-5p, hsa-miR-5584-5p, hsa-miR-5589-3p, hsa-miR-5591-5p, hsa-miR-5680, hsa-miR-5693, hsa-miR-5698, hsa-miR-570-5p, hsa-miR-5700, hsa-miR-5703, hsa-miR-5704, hsa-miR-571, hsa-miR-574-5p, hsa-miR-586, hsa-miR-588, hsa-miR-598-3p, hsa-miR-603, hsa-miR-604,
hsa-miR-607, hsa-miR-6072, hsa-miR-6079, hsa-miR-6085, hsa-miR-612, hsa-miR-6127, hsa-miR-6129, hsa-miR-6130, hsa-miR-6133, hsa-miR-6165, hsa-miR-619-5p, hsa-miR-625-5p, hsa-miR-626, hsa-miR-631, hsa-miR-634, hsa-miR-637, hsa-miR-647, hsa-miR-6499-3p, hsa-miR-650, hsa-miR-6506-5p, hsa-miR-6507-5p, hsa-miR-6509-3p, hsa-miR-651-3p, hsa-miR-6512-3p, hsa-miR-6515-5p,
hsa-miR-652-3p, hsa-miR-654-5p, hsa-miR-657, hsa-miR-658, hsa-miR-660-3p, hsa-miR-663a, hsa-miR-665, hsa-miR-670-3p, hsa-miR-671-5p, hsa-miR-6720-5p, hsa-miR-6721-5p, hsa-miR-6724-5p, hsa-miR-6726-5p, hsa-miR-6728-5p, hsa-miR-6729-5p, hsa-miR-6731-5p, hsa-miR-6734-5p, hsa-miR-6739-3p, hsa-miR-6744-3p, hsa-miR-6749-3p, hsa-miR-6754-5p, hsa-miR-6755-3p, hsa-miR-6755-5p, hsa-miR-6756-5p, hsa-miR-6757-5p,
hsa-miR-6760-5p, hsa-miR-6762-3p, hsa-miR-6766-5p, hsa-miR-6767-3p, hsa-miR-6770-3p, hsa-miR-6773-5p, hsa-miR-6777-5p, hsa-miR-6778-3p, hsa-miR-6779-5p, hsa-miR-6780a-5p, hsa-miR-6780b-5p, hsa-miR-6781-5p, hsa-miR-6784-5p, hsa-miR-6785-5p, hsa-miR-6786-3p, hsa-miR-6787-5p, hsa-miR-6791-3p, hsa-miR-6792-3p, hsa-miR-6794-5p, hsa-miR-6797-5p, hsa-miR-6799-5p, hsa-miR-6804-5p, hsa-miR-6813-5p, hsa-miR-6816-5p, hsa-miR-6820-5p,
hsa-miR-6821-5p, hsa-miR-6823-5p, hsa-miR-6825-5p, hsa-miR-6828-5p, hsa-miR-6829-3p, hsa-miR-6829-5p, hsa-miR-6834-5p, hsa-miR-6836-3p, hsa-miR-6846-3p, hsa-miR-6851-3p, hsa-miR-6851-5p, hsa-miR-6853-5p, hsa-miR-6854-5p, hsa-miR-6855-5p, hsa-miR-6857-3p, hsa-miR-6858-5p, hsa-miR-6860, hsa-miR-6870-5p, hsa-miR-6872-3p, hsa-miR-6875-3p, hsa-miR-6875-5p, hsa-miR-6876-5p, hsa-miR-6877-5p, hsa-miR-6878-3p, hsa-miR-6879-3p,
hsa-miR-6881-3p, hsa-miR-6882-3p, hsa-miR-6883-5p, hsa-miR-6884-5p, hsa-miR-6889-5p, hsa-miR-6890-3p, hsa-miR-6890-5p, hsa-miR-6891-3p, hsa-miR-6891-5p, hsa-miR-7-5p, hsa-miR-708-5p, hsa-miR-7106-5p, hsa-miR-7111-5p, hsa-miR-7155-3p, hsa-miR-7155-5p, hsa-miR-7160-3p, hsa-miR-7160-5p, hsa-miR-7515, hsa-miR-761, hsa-miR-762, hsa-miR-765, hsa-miR-767-5p, hsa-miR-769-5p, hsa-miR-7702, hsa-miR-7847-3p,
hsa-miR-7851-3p, hsa-miR-7852-3p, hsa-miR-7853-5p, hsa-miR-7977, hsa-miR-8052, hsa-miR-8059, hsa-miR-8064, hsa-miR-8072, hsa-miR-8085, hsa-miR-8089, hsa-miR-8485, hsa-miR-873-5p, hsa-miR-877-3p, hsa-miR-920, hsa-miR-922, hsa-miR-92a-3p, hsa-miR-92b-3p, hsa-miR-92b-5p, hsa-miR-939-5p, hsa-miR-943, hsa-miR-9500, hsa-miR-96-5p
